Organism: Canis lupus familiaris
Source: Gene Ontology annotations
Aspect: biological process
Evidence codes: IBA biological aspect of ancestor; IEA electronic annotation

Genes annotated directly (6):
- CBX5 (chromobox 5): involved in, IEA
- HP1BP3: involved in, IEA
- SETD7 (SET domain containing 7, histone lysine methyltransferase): involved in, IBA; IEA
- SETDB1 (SET domain bifurcated histone lysine methyltransferase 1): involved in, IBA; IEA
- SETDB2 (SET domain bifurcated histone lysine methyltransferase 2): involved in, IBA; IEA
- SNAI1 (snail family transcriptional repressor 1): involved in, IEA

Further genes annotated to more specific terms (97):
- A0A8I3NZV6
- A0A8I3PKA5
- A0A8I3PLP3
- A0A8I3PWQ3
- A0A8I3Q3X7
- A0A8I3S8M0
- ARB2A (ARB2 cotranscriptional regulator A)
- ATRX (ATRX chromatin remodeler)
- BAHD1 (bromo adjacent homology domain containing 1)
- BAZ2B (bromodomain adjacent to zinc finger domain 2B)
- BEND3 (BEN domain containing 3)
- C19orf84
- CBX1 (chromobox 1)
- CDYL (chromodomain Y like)
- CENPV (centromere protein V)
- DAXX (death domain associated protein)
- DNMT1 (DNA methyltransferase 1)
- DNMT3A (DNA methyltransferase 3 alpha)
- DNMT3L (DNA methyltransferase 3 like)
- DOT1L (DOT1 like histone lysine methyltransferase)
- EHMT2 (euchromatic histone lysine methyltransferase 2)
- EZH1 (enhancer of zeste 1 polycomb repressive complex 2 subunit)
- EZH2 (enhancer of zeste 2 polycomb repressive complex 2 subunit)
- FKBP6 (FKBP prolyl isomerase family member 6 (inactive))
- H1-0 (H1.0 linker histone)
- H2AC1 (H2A clustered histone 1)
- H2AC13 (H2A clustered histone 13)
- H2AC14 (H2A clustered histone 14)
- H2AC15 (H2A clustered histone 15)
- H2AC16 (H2A clustered histone 16)
- H2AC19 (H2A clustered histone 19)
- H2AC21 (H2A clustered histone 21)
- H2AC25 (H2A clustered histone 25)
- H2AC4 (H2A clustered histone 4)
- H2AC6 (H2A clustered histone 6)
- H2AC9 (H2A clustered histone 9)
- H2AJ (H2A.J histone)
- H2AX (H2A.X variant histone)
- HAT1 (histone acetyltransferase 1)
- HDAC1 (histone deacetylase 1)
- HDAC2 (histone deacetylase 2)
- HDAC3 (histone deacetylase 3)
- HDAC8 (histone deacetylase 8)
- HELLS (helicase, lymphoid specific)
- HMGB1 (high mobility group box 1)
- HNRNPK (heterogeneous nuclear ribonucleoprotein K)
- JARID2 (jumonji and AT-rich interaction domain containing 2)
- KAT8 (lysine acetyltransferase 8)
- KMT2D (lysine methyltransferase 2D)
- LBR (lamin B receptor)
- LMNA (lamin A/C)
- LMNB1 (lamin B1)
- LMNB2 (lamin B2)
- LOC119864623 (chromobox protein homolog 3-like)
- LOC491808 (E3 ubiquitin-protein ligase RLIM-like)
- LRIF1 (ligand dependent nuclear receptor interacting factor 1)
- MACROH2A1 (macroH2A.1 histone)
- MACROH2A2 (macroH2A.2 histone)
- MBD1 (methyl-CpG binding domain protein 1)
- MBD2 (methyl-CpG binding domain protein 2)
- MBD3 (methyl-CpG binding domain protein 3)
- MBD3L1 (methyl-CpG binding domain protein 3 like 1)
- METTL3 (methyltransferase 3, N6-adenosine-methyltransferase complex catalytic subunit)
- MPHOSPH8 (M-phase phosphoprotein 8)
- NRDE2 (NRDE-2, necessary for RNA interference, domain containing)
- PIWIL2 (piwi like RNA-mediated gene silencing 2)
- POLE3 (DNA polymerase epsilon 3, accessory subunit)
- PPM1D (protein phosphatase, Mg2+/Mn2+ dependent 1D)
- RBM15 (RNA binding motif protein 15)
- RBM15B (RNA binding motif protein 15B)
- RIF1 (replication timing regulatory factor 1)
- RLIM (ring finger protein, LIM domain interacting)
- RRP8 (ribosomal RNA processing 8)
- SIN3A (SIN3 transcription regulator family member A)
- SIRT1 (sirtuin 1)
- SIRT6 (sirtuin 6)
- SMARCA5 (SWI/SNF related, matrix associated, actin dependent regulator of chromatin, subfamily a, member 5)
- SMARCAD1 (SWI/SNF-related, matrix-associated actin-dependent regulator of chromatin, subfamily a, containing DEAD/H box 1)
- SMCHD1 (structural maintenance of chromosomes flexible hinge domain containing 1)
- SMYD5 (SMYD family member 5)
- SPEN (spen family transcriptional repressor)
- SPOCD1 (SPOC domain containing 1)
- SPTY2D1 (SPT2 chromatin protein domain containing 1)
- SUV39H1 (SUV39H1 histone lysine methyltransferase)
- SUV39H2 (SUV39H2 histone lysine methyltransferase)
- SUZ12 (SUZ12 polycomb repressive complex 2 subunit)
- TASOR (transcription activation suppressor)
- TDRD1 (tudor domain containing 1)
- TDRD5 (tudor domain containing 5)
- TDRD9 (tudor domain containing 9)
- TNP1 (transition protein 1)
- TNRC18 (trinucleotide repeat containing 18)
- TRIM28 (tripartite motif containing 28)
- UBR5 (ubiquitin protein ligase E3 component n-recognin 5)
- UHRF1 (ubiquitin like with PHD and ring finger domains 1)
- ZNF512 (zinc finger protein 512)
- ZNFX1 (zinc finger NFX1-type containing 1)

GO term: heterochromatin organization
Any process that results in the specification, formation or maintenance of the physical structure of eukaryotic heterochromatin, a compact and highly condensed form of chromatin.
Identifier: GO:0070828
Synonyms: heterochromatin organisation
Parent terms: is a chromatin organization
Child terms with annotated genes: heterochromatin formation (99); heterochromatin boundary formation (1)
